GO term: proteasome core complex, alpha-subunit complex
Species: Bos taurus
Database: Gene Ontology annotations
Description: The proteasome core subcomplex that constitutes the two outer rings of the proteasome core complex. An example of this component is found in Mus musculus.
Identifier: GO:0019773
Parent terms: is a intracellular protein-containing complex; part of proteasome core complex
Aspect: cellular component
Evidence codes: IBA biological aspect of ancestor; IEA electronic annotation; ISS sequence or structural similarity

Genes annotated directly (2):
- A0A3Q1LX83: part of, IEA; IBA
- PSMA8 (proteasome 20S subunit alpha 8): part of, IEA

Genes annotated directly: part of, IEA; ISS; IBA (7):
PSMA4 PSMA2 PSMA6 PSMA7 PSMA1 PSMA3 PSMA5
